Organism: Homo sapiens
Source: Harmonizome dataset TargetScan Predicted Nonconserved microRNA Targets
Set type: microRNA
Association: target gene-microRNA associations predicted using nonconserved miRNA seed sequences
Measurement: association by computational motif search

Genes (226):
TIAM1, CA3, GADD45B, WNT11, PARPBP, ZNF33A, WDR33, CARS2, SUCNR1, SOX2, ACTMAP, CMYA5, NUP210L, CARD17P, EDNRA, CDK6, ZNF865, RPP25, COMMD9, RAPGEF4, ZNF746, SLC31A1, PTGR2, COTL1, NEDD1,
IFNA8, RPS23, THUMPD3, TMEM181, NCOA1, IMPA1, TPRG1, ANKRD10, USP7, CHST13, HIP1, CENPC, KPNA1, ANKLE1, HTR2B, HSPA5, NCALD, CYBRD1, RTN4RL1, DEPDC5, CKAP2L, EYA4, H2BC21, TUT4, XTBD1,
LCLAT1, GSDMC, SYPL1, LRRC58, RAB39A, SSBP1, CASP9, KIAA0408, PARP3, ZBED1, COL4A3, PCDHGA7, SUFU, SAA2, ATAD2B, C9orf72, FAM216B, CEP44, NIFK, NUDT15, EEF1AKMT2, ASPN, CXCL11, TMEM169, NTRK2,
SCD, KDELR1, LSM5, ZAN, CPAMD8, RNGTT, CCDC178, ANKRD55, MCMDC2, SF3A1, C6orf120, IL16, SYT14, SDF4, RP1, DTX4, MED17, ZNF823, WTIP, EPO, TMEFF2, GABRP, SLC60A2, SLC30A5, CD9,
MCM9, KNTC1, ITGA1, MPG, INO80C, QRFPR, ZNF740, SLCO1B3, GFPT2, CREB5, LIN7C, KIF14, PSMD1, MATN2, VAX2, GOPC, PCDHB3, PLXDC2, SZRD1, EDN3, ZNF598, EIF5B, TOR1B, RHPN2, CLEC5A,
SEMA3E, IL26, MTX3, SRCIN1, THSD7A, CNGB1, ZNF641, HFM1, PLA2R1, SMAP2, FGF12, TMX3, SLC19A2, SH3BGRL, SPARCL1, BPTF, DLC1, MTRNR2L7, DCTN6, SIX1, BCL2L10, MTRNR2L4, CLVS1, SNX3, CLDN8,
LYPD4, CUL4A, ARHGEF37, MAGEB2, BTBD1, TIMM21, RUFY3, URB1, ADAT2, ALKAL2, PLS1, ITPKA, RSPO3, JPH2, CACYBP, SPINK13, ARHGEF10L, MAP7, ZMAT1, MARK1, ZNRF2, KYNU, MEF2C, CCDC117, CCDC85A,
ZNF28, SUCLG2, PFAS, DEPTOR, FAM120AOS, STARD4, GPR161, NLK, PPP6C, ZNF639, NME7, GDPD1, FBXO16, DSN1, SOBP, RGS5, KL, ZNF567, FBXO24, USP2, PRKAA1, ZFP14, NUGGC, SLC39A11, ME2,
SLC15A2, NRP2, PLAC4, EVA1A, DBX2, ZFYVE9, KNL1, SLC10A7, ITPKC, MTRNR2L3, PELI2, ACLY, ATP5F1C, CNKSR2, MDH1B, CXCL5, MTAP, TBX5, MTRNR2L10, TLE1, CDH12, CD80, TMEM178A, UBE3D, ALG1,
SOCS2

Gene set: hsa-miR-3655
Link: http://www.targetscan.org/cgi-bin/targetscan/vert_70/targetscan.cgi?mirg=hsa-miR-3655
